Gene set: Rectal Fistula
Species: Homo sapiens
Database: Harmonizome dataset HuGE Navigator Gene-Phenotype Associations
Description: The presence of a fistula affecting the rectum. (Human Phenotype Ontology, HP_0100590)
Set type: phenotype
Association: gene-phenotype associations by automated GWAS curation
Measurement: genetic association by text-mining

Genes (29):
FAF1, TLR4, IL12B, NELL1, TNF, TNFSF15, PTPN2, CDKAL1, TAGAP, DLG5, LOC400867, IBD5, LYRM4, GPC5, CCNY, STX8, ATG16L1, BSN, HERC2, NKX2-3, LCT, IRGM, POU2F1, SLC22A23, NOD2,
CLSTN2, STAT3, IL23R, TNFRSF1B
